Organism: Xenopus laevis
Source: Gene Ontology annotations
Aspect: biological process
Evidence codes: IEA electronic annotation

Genes annotated directly (2):
- cert1.S (ceramide transporter 1 S homeolog): acts upstream of or within, IEA
- cert1.L (ceramide transporter 1 homeolog): acts upstream of or within, IEA

GO term: ER to Golgi ceramide transport
The directed movement of a ceramide from the endoplasmic reticulum (ER) to the Golgi. Ceramides are a class of lipid composed of sphingosine linked to a fatty acid.
Identifier: GO:0035621
Synonyms: endoplasmic reticulum to Golgi ceramide transport; ER to Golgi ceramide translocation; non-vesicular ceramide trafficking
Parent terms: is a intracellular lipid transport; is a ceramide transport
